histidyl-tRNA aminoacylation
Xenopus tropicalis, Gene Ontology annotations

The process of coupling histidine to histidyl-tRNA, catalyzed by histidyl-tRNA synthetase. The histidyl-tRNA synthetase is a class-II synthetase. The activated amino acid is transferred to the 3''-OH group of a histidine-accetping tRNA.

Identifier: GO:0006427
Parent terms: is a tRNA aminoacylation for protein translation
Aspect: biological process
Evidence codes: IBA biological aspect of ancestor; IEA electronic annotation

Genes annotated directly (2):
- hars1 (histidyl-tRNA synthetase 1): acts upstream of or within, IEA | involved in, IBA
- hars2 (histidyl-tRNA synthetase 2): acts upstream of or within, IEA | involved in, IBA
